Transcription factor: ERF (ETS2 repressor factor) (part 3 of 3)
Species: Homo sapiens
Database: UniBind robust binding sites
Method: ChIP-seq peaks with a well-placed motif match, within 1000 bases of a transcription start site; from most of the collection's experiments

Genes with a site, most supported first, continued:
ZNF567, ENSG00000225975, ZNF850-DT, ZNF790-AS1, ZNF420, AC010632.1, ZNF585B, LINC01535, ZNF875, ZNF570, ZNF569, SPINT2, MAP4K1, EIF3K, ECH1, SARS2, MRPS12, FBXO27, MIR4530, SELENOV, ENSG00000187534, PSMC4, ZNF546, PLD3, C19orf47,
SERTAD1, AC010271.2, ITPKC, COQ8B, RAB4B, ENSG00000171570, EXOSC5, BCKDHA, PCAT19, RPS19, ERF, ENSG00000268643, PHLDB3, ZNF284, ZNF234, ENSG00000289428, ZNF226, AC138470.2, ZNF227, ZNF233, ENSG00000267188, ZNF229, ZNF180, CEACAM16-AS1, CLPTM1,
ERCC1, RTN2, PPM1N, OPA3, QPCTL, SNRPD2, FBXO46, SIX5, ENSG00000267395, IRF2BP1, PRKD2, LOC124904731, RN7SL322P, PLA2G4C-AS1, CARD8, CARD8-AS1, ZNF114, ENSG00000268186, ODAD1, CYTH2, LOC105372430, DBP, SEC1P, FUT1, PPFIA3,
C19orf73, KASH5, LOC101928295, PIH1D1, PRR12, FUZ, PNKP, TBC1D17, AKT1S1, VRK3, ZNF473, JOSD2, AC010325.2, CTU1, FPR1, ZNF616, PPP2R1A, ZNF808, ZNF816, ZNF816-ZNF321P, ZNF160, ZNF677, ZNF525, ZNF813, CNOT3,
TMC4, HSPBP1, BRSK1, RPL28, NAT14, ZNF580, U2AF2, ZNF470, ZNF470-DT, ZNF71, ZIM2-AS1, ZNF264, ZNF460, ZNF460-AS1, ZNF543, ZNF547, TRAPPC2B, ENSG00000268133, ZNF419, ENSG00000268107, ZNF773, ZNF549, ZNF550, ZNF416, ZNF530,
ZNF586, ZNF814, ZNF606, ZNF606-AS1, ZNF135, ZNF274, ENSG00000279611, ZNF324B, ENSG00000267858, MZF1, RPL23AP79, RNASEH1, RNASEH1-DT, ENSG00000286905, RSAD2, CMPK2, ITGB1BP1, CPSF3, ADAM17, ENSG00000271855, YWHAQ, TAF1B, HPCAL1, LOC101929691, ODC1,
ENSG00000257135, NOL10, RN7SL832P, FLJ33534, CIMIP5, LPIN1, LRATD1, AC010745.4, ENSG00000279663, SMC6, GEN1, WDR35, WDR35-DT, PUM2, HS1BP3, ITSN2, CENPO, PTRHD1, DNMT3A, KCNK3, SLC35F6, TMEM214, PPM1G, KRTCAP3, ZNF512,
ENSG00000259080, PPP1CB, LOC100505774, EHD3, STRN, QPCT, AC009229.2, SRSF7, GEMIN6, DHX57, MORN2, MAP4K3, MAP4K3-DT, COX7A2L, THADA, PREPL, CAMKMT, AC009236.2, SRBD1, ENSG00000234690, NME2P2, FBXO11, LOC100506235, FOXN2, LOC105374593,
SPTBN1, PPP4R3B-DT, PPP4R3B, FANCL, AC007250.1, SANBR, AHSA2P, USP34, USP34-DT, MDH1, WDPCP, UGP2, ENSG00000289943, AFTPH, ENSG00000260101, LINC02579, ENSG00000226756, SERTAD2, SLC1A4, RAB1A, ACTR2, ENSG00000273763, LOC105369167, ETAA1, LINC01829,
CNRIP1, AAK1, ANXA4, MXD1, SNRPG, TIMCC, AC022201.2, TGFA, ADD2, NAGK, AC007881.3, SPR, EMX1, CCT7, FBXO41, STAMBP, ENSG00000271536, DGUOK, ENSG00000257800, GCFC2, AC005034.6, KCMF1, ENSG00000290085, TGOLN2, ENSG00000290110,
RETSAT, ELMOD3, AC062037.3, MAT2A, PARTICL, ST3GAL5, ENSG00000232504, IMMT, AC009309.1, ZNF514, ZNF2, ENSG00000289685, STARD7, ENSG00000204685, KANSL3, CNNM3, ENSG00000289135, SEMA4C, COX5B, TMEM131, LINC02611, AC018690.1, CHST10, PDCL3, RPL31,
AC016738.1, TBC1D8, TBC1D8-AS1, MAP4K4, IL18R1, SLC67A2, TMEM182, GCC2, ANAPC1, TMEM87B, AC093675.1, CHCHD5, LOC102723413, CCDC93, ENSG00000279227, EPB41L5, RNU4ATAC, ENSG00000265451, CLASP1, NIFK-AS1, TSN, AC012508.1, AC012508.2, SFT2D3, POLR2D,
UGGT1, ENSG00000289982, VMA22, IMP4, FAM168B, PLEKHB2, CCNT2, ENSG00000224043, UBXN4, MCM6, SPOPL, ENSG00000228043, ORC4, MBD5, MMADHC, MMADHC-DT, NMI, ARL6IP6, PRPF40A, RPRM, LINC01876, BAZ2B, BAZ2B-AS1, PSMD14, PSMD14-DT,
DPP4, GALNT3, AC009495.3, TTC21B, B3GALT1, AC073050.1, PPIG, ENSG00000213160, METTL5, DCAF17, METTL8, HAT1, DLX1, ENSG00000288958, ITGA6, PDK1, ENSG00000225205, MAP3K20, OLA1, WIPF1, CHRNA1, LINC01116, LINC01117, HNRNPA3, AC079305.3,
MIR4444-1, IFT70B, IFT70A, PDE11A, RBM45, FKBP7, ENSG00000237298, ENSG00000260742, DNAJC10, ZC3H15, ITGAV, FAM171B, GULP1, WDR75, ENSG00000288866, ANKAR, PMS1, ORMDL1, HIBCH, NEMP2, NEMP2-DT, GLS, AC005540.1, STAT1, SLC39A10,
HECW2-AS1, ANKRD44, ENSG00000225979, SF3B1, TYW5, MAIP1, KCTD18, CLK1, CFLAR, SUMO1, NOP58, FAM117B, ICA1L, CARF, WDR12, ABI2, NDUFS1, EEF1B2, METTL21A, MAP2, ACADL, ATIC, XRCC5, AAMP, PNKD,
CTDSP1, AC021016.3, USP37, CNOT9, TTLL4, ENSG00000236445, DNAJB2, DNPEP, CHPF, TMEM198, OBSL1, STK11IP, CT75, AP1S3, WDFY1, ENSG00000286239, CUL3, RHBDD1, ENSG00000290086, MFF, MFF-DT, SLC16A14, CAB39, PSMD1, ARMC9,
ENSG00000237039, ATG16L1, ENSG00000279218, COPS8, COPS8-DT, HDAC4, HDAC4-AS1, NDUFA10, RNPEPL1, AC093585.1, BOK, LOC105373974, LINC03100, ENSG00000291147, ZCCHC3, TBC1D20, CSNK2A1, SLC52A3, SDCBP2, SDCBP2-AS1, EBF4, CDC25B, GPCPD1, TMX4, ENSG00000229766,
SLX4IP, ESF1, NDUFAF5, OVOL2, SEC23B, DTD1, NKX2-2, THBD, NXT1, ENSG00000234832, GZF1, CST3, ENTPD6, PYGB, ZNF337, ENSG00000226465, HM13, MCTS2, HM13-AS1, TM9SF4, ASXL1, CDK5RAP1, ENSG00000288878, CBFA2T2, ACTL10,
PIGU, ACSS2, UQCC1, ERGIC3, RBM39, ENSG00000289872, AL035420.3, TGIF2, DLGAP4-AS1, RBL1, AL136172.1, MROH8, RPN2, RALGAPB, SACK1D, OSER1, OSER1-DT, TTPAL, SERINC3, YWHAB, AL008725.1, PABPC1L, AL021578.1, DBNDD2, PIGT,
ACOT8, ZSWIM3, CTSA, NEURL2, ZNF335, TP53RK, ENSG00000271784, NCOA3, PREX1, STAU1, SNAI1, UBE2V1, CEBPB, CEBPB-AS1, PELATON, PTPN1, NFATC2, RTF2, NELFCD, ENSG00000285091, SYCP2, PPP1R3D, ENSG00000289577, LSM14B, ENSG00000289236,
AL357033.3, SLCO4A1-AS1, NTSR1, COL9A3, DIDO1, GID8, ENSG00000225978, HAR1B, ENSG00000274915, NKAIN4, ARFGAP1, TPD52L2, ENSG00000268858, ENSG00000290226, SAMD10, SOX18, PCMTD2, NRIP1, AP001442.1, LTN1, CCT8, ENSG00000156273, ENSG00000237138, URB1, ENSG00000256073,
IFNAR2, IFNAR2-IL10RB, ENSG00000223799, IL10RB, IFNAR1, ENSG00000289238, TMEM50B, ITSN1, CRYZL1, SETD4, ENSG00000236677, MORC3, AP000692.2, ENSG00000223741, SIM2, VPS26C, AP001412.1, ETS2, B3GALT5, B3GALT5-AS1, AP006748.1, PCSEAT, ENSG00000227702, C2CD2, ZBTB21,
ZNF295-AS1, AP001625.2, PKNOX1, PDXK, AGPAT3, CFAP410, AP001062.2, AP001063.1, ENSG00000230061, UBE2G2, ENSG00000236519, SUMO3, PCBP3, TMEM121B, LINC01664, AC007666.2, BCL2L13, MICAL3, PEX26, AC016027.1, ENSG00000288683, FAM246C, UFD1-AS1, C22orf39, ENSG00000281548,
SEPTIN5, SEPT5-GP1BB, TXNRD2, COMT, MIR4761, TRMT2A, RANBP1, ZDHHC8, SCARF2, ENSG00000215493, SNAP29, PI4KA, THAP7, THAP7-AS1, ENSG00000284630, PPIL2, ENSG00000233720, IGLV2-8, MIR650, ZNF70, MMP11, TFIP11, TFIP11-DT, TTC28, HSCB,
CHEK2, CCDC117, RASL10A, AP1B1, ENSG00000290778, THOC5, NF2, RNF185, MIR3928, PATZ1, EIF4ENIF1, AL096701.4, LARGE1, MCM5, MPST, TST, ENSG00000100101, NOL12, TRIOBP, H1-0, ANKRD54, EIF3L, MICALL1, ENSG00000278948, PICK1,
MAFF, CSNK1E, TOMM22, ENSG00000228274, NPTXR, MIEF1, ATF4, TNRC6B, ENSG00000261202, ADSL, ENSG00000284431, ST13, XPNPEP3, RBX1, RANGAP1, TEF, PHF5A, ACO2, POLR3H, SMDT1, TCF20, ENSG00000182057, POLDIP3, Z93241.1, RNU12,
TTLL1, MCAT, TTLL12, EFCAB6, EFCAB6-DT, NUP50, NUP50-DT, SIRAL2, SELENOO, TRABD-AS1, TUBGCP6, ENSG00000288871, MAPK12, CHKB, CHKB-DT, TRNT1, CRBN, AC066585.1, RAD18, OGG1, RPUSD3, JAGN1, EMC3, ENSG00000291224, VGLL4,
TSEN2, CHCHD4, TMEM43, XPC, LSM3, SLC6A6, NR2C2, FGD5-AS1, SH3BP5, ANKRD28, PLCL2, RAB5A, EFHB, SGO1, ENSG00000231304, ENSG00000223791, NKIRAS1, THRB, ENSG00000228791, NGLY1, SLC4A7, CMC1, RBMS3, RBMS3-AS3, LINC01985,
TGFBR2, GPD1L, DYNC1LI1, CNOT10, CRTAP, MLH1, EPM2AIP1, GOLGA4, WDR48, SCN11A, CSRNP1, AC092053.2, RPSA, ZNF619, ZNF620, ZNF621, ULK4, SS18L2, SEC22C, ENSG00000289558, HIGD1A, ENSG00000280571, ENSG00000186448, ENSG00000233509, ZNF35,
ENSG00000236869, ZNF502, EXOSC7, ZDHHC3, LIMD1, SACM1L, ENSG00000230530, LZTFL1, AC099782.2, SETD2, ENSG00000227398, PTPN23, PTPN23-DT, ELP6, NME6, ENSG00000289043, PLXNB1, TREX1, SHISA5, ARIH2, ARIH2OS, P4HTM, LOC124909376, CCDC71, USP4,
RHOA, TCTA, ENSG00000290318, NICN1, ENSG00000283189, RBM6, IFRD2, TUSC2, TMEM115, MANF, ENSG00000288988, DCAF1, TEX264, LOC124906237, PARP3, RRP9, PCBP4, ABHD14B, ABHD14A-ACY1, ABHD14A, ACY1, PRKCD, ACTR8, SELENOK, ENSG00000289063,
ENSG00000240708, WNT5A, WNT5A-AS1, TASOR, ARHGEF3, AC097358.2, IL17RD, ENSG00000174840, AC092418.2, SLMAP, SCAANT1, SLC25A26, SUCLG2, SUCLG2-DT, FRMD4B, EIF4E3, LINC00870, PPP4R2, CNTN3, FAM86DP, LINC02018, PROS1, NSUN3, DHFR2, CPOX,
MIR3921, TBC1D23, AC129803.1, TOMM70, LNP1, TRMT10C, PCNP, ZBTB11, ZBTB11-AS1, CD47, CIP2A, DZIP3, PHLDB2, SLC35A5, ATG3, BOC, SPICE1, ENSG00000285943, ATP6V1A, NAA50, AC108693.2, ZBTB20, AC026341.1, ENSG00000288896, ARHGAP31,
TMEM39A, POGLUT1, ADPRH, ENSG00000272967, COX17, GSK3B, LRRC58, BTNL12P, GOLGB1, ENSG00000288868, EAF2, IQCB1, ILDR1, CCDC14, KALRN, ZNF148, ENSG00000289324, SNX4, OSBPL11, LOC124909426, CHST13, ABTB1, MGLL, SEC61A1, EEFSEC,
RAB7A, RAB43, PIK3R4, ATP2C1, ASTE1, NEK11, UBA5, ACAD11, NPHP3, NPHP3-AS1, NPHP3-ACAD11, RYK, STAG1, STAG1-DT, DBR1, ATR, PLS1, DIPK2A, ENSG00000240216, TSC22D2, SERP1, EIF2A, ERICH6, ERICH6-AS1, SIAH2,
ENSG00000289005, P2RY1, GMPS, SSR3, LEKR1, CCNL1, AC092944.1, GFM1, RARRES1, LOC100287290, MFSD1, AC080013.5, TRIM59, TRIM59-IFT80, PPM1L, ENSG00000260572, ENSG00000206120, GPR160, PHC3, SKIL, EIF5A2, AC061708.1, ECT2, PIK3CA, PIK3CA-DT,
ENSG00000240429, NDUFB5, MRPL47, ENSG00000288698, CCDC39-AS1, CCDC39, MCF2L2, EIF2B5, ENSG00000272721, VWA5B2, ALG3, EEF1AKMT4, EEF1AKMT4-ECE2, MAGEF1, LOC107986163, MAP3K13, TRA2B, EIF4A2, AC112907.3, TPRG1, ENSG00000234076, IL1RAP, CCDC50, FGF12, LINC02026,
LOC102724877, ENSG00000231770, TMEM44, ENSG00000229334, LOC124909475, ENSG00000260261, TFRC, DYNLT2B, TM4SF19-AS1, ENSG00000272741, RNF168, FBXO45, WDR53, ENSG00000232065, PIGX, CEP19, SENP5, ENSG00000289446, RUBCN, LRCH3, ENSG00000226435, ENSG00000291192, ZNF141, ENSG00000248564, AC079140.6,
ATP5ME, MYL5, PCGF3, TMEM175, GAK, TACC3, TMEM129, NSD2, FAM193A, TNIP2, SH3BP2, JAKMIP1-DT, MAN2B2, MRFAP1L2, LINC02482, SH3TC1, ACOX3, TRMT44, CPEB2, CPEB2-DT, ZBED11, ENSG00000288606, LCORL, DHX15, ANAPC4,
SMIM20, RELL1, TBC1D1, UGDH, UGDH-AS1, UBE2K, PDS5A, ENSG00000205794, GUF1, NFXL1, TEC, SLAIN2, OCIAD2, FIP1L1, ENSG00000282278, TMEM165, SRD5A3-AS1, CLOCK, ENSG00000272969, NMU, CEP135, EXOC1-AS1, SRP72, ENSG00000289393, HOPX,
REST, POLR2B, ENSG00000251685, UGT2B28, ENSG00000215110, ENSG00000249956, CXCL8, BTC, AC110760.1, G3BP2, USO1, NAAA, SDAD1, SCARB2, FAM47E, STBD1, ENSG00000289515, CCDC158, CCNG2, ENOPH1, HNRNPDL, LIN54, COPS4, PLAC8, GPAT3,
WDFY3, WDFY3-AS2, C4orf36, HERC5, TIGD2, SMARCAD1, SMARCAD1-DT, PDLIM5, ENSG00000227118, EIF4E, AC019131.1, ADH5, LOC100507053, DNAJB14, SLC9B1, RPL34, RPL34-DT, AP1AR, ENSG00000260526, ENSG00000291201, METTL14, METTL14-DT, MAD2L1, ENSG00000250938, ANXA5,
EXOSC9, CCNA2, AFG2A, NUDT6, ENSG00000251526, JADE1, ENSG00000145391, AC112236.2, MGST2, USP38, USP38-DT, ANAPC10, ABCE1, ENSG00000285713, LSM6, MIR4799, LRBA, ARFIP1, TIGD4, TRIM2, MAP9, GUCY1A1, GUCY1B1, CTSO, RAPGEF2,
NAF1, TMEM192, KLHL2, DDX60L, SH3RF1, HPF1, SPCS3, SPCS3-AS1, ENSG00000289149, VEGFC, AGA, STOX2, CASP3, PRIMPOL, MIR4455, SLC25A4, LRP2BP, ANKRD37, CLPTM1L, ENSG00000286388, NDUFS6, MRPL36, MARCHF6, MARCHF6-DT, ANKH,
ENSG00000272057, MYO10, RPL36AP21, MTMR12, NPR3, LOC124900957, RAI14, AC025754.1, RAD1, BRIX1, SKP2, LMBRD2, LIFR, LIFR-AS1, MIR3650, RICTOR, ENSG00000289196, DAB2, ENSG00000289699, PRKAA1, ENSG00000288911, SELENOP, TMEM267, AC114956.3, C5orf34,
AC114956.1, EMB, PARP8, ENSG00000289056, FST, NDUFS4, MIER3, PDE4D, SREK1IP1, CWC27, NLN, SGTB, MAST4, ENSG00000229666, PIK3R1, CCDC125, TMEM171, BTF3, ENSG00000272525, ANKRA2, UTP15, AGGF1, ENSG00000285000, AP3B1, SCAMP1,
SCAMP1-AS1, TENT2, MTX3, SERINC5, ENSG00000288741, ZFYVE16, ENSG00000289317, MSH3, DHFR, AC026726.1, RPS23, XRCC4, TMEM167A, COX7C, RASA1, TMEM161B, TMEM161B-DT, AC123595.1, AC123595.2, MIR2277, ENSG00000287180, MCTP1, GPR150, RHOBTB3, CAST,
RGMB, RGMB-AS1, NUDT12, EFNA5, PJA2, MAN2A1, SLC25A46, ENSG00000224032, SNORA13, EPB41L4A, EPB41L4A-DT, DCP2, COMMD10, ENSG00000271918, TNFAIP8, SRFBP1, SNX24, PPIC, ENSG00000249996, PRDM6, PRDM6-AS1, CEP120, CSNK1G3, ENSG00000288766, GRAMD2B,
AC011416.3, SLC12A2, SLC12A2-DT, FBN2, HINT1, LYRM7, ENSG00000197536, ENSG00000283782, SEPTIN8, SHROOM1, GDF9, UQCRQ, HSPA4, ENSG00000279691, AC113410.4, VDAC1, AC008608.2, PPP2CA, MIR3661, ENSG00000270177, ENSG00000272772, DDX46, SMAD5, ENSG00000275646, ENSG00000277524,
SIL1, PAIP2, PURA, LOC124900193, CYSTM1, TMCO6, HARS2, HARS1, PCDHA13, ENSG00000278901, TAF7, ENSG00000288095, RELL2, HDAC3, ARHGAP26, NR3C1, FBXO38, ENSG00000247199, SLC26A2, ZNF300, TNIP1, ENSG00000289970, G3BP1, ATOX1, LOC100652758,
GALNT10, SAP30L, SAP30L-AS1, THG1L, RNF145, AC134043.2, RARS1, ENSG00000248222, ENSG00000279752, INSYN2B, LINC01411, SFXN1, KIAA1191, CLTB, GPRIN1, TSPAN17, ZNF346, RAB24, PRELID1, DBN1, PDLIM7, DDX41, PHYKPL, ZNF354A, ENSG00000285978,
HNRNPH1, GFPT2, LINC00847, HEIH, LINC01962, ENSG00000250222, AC008443.9, EXOC2, ENSG00000271727, AL138831.2, ENSG00000288904, RNF144B, ID4, E2F3, SOX4, CARMIL1, H4C2, H3C2, H4C3, H2AC6, H2BC4, ENSG00000291336, H1-4, ENSG00000291338, H4C8,
ENSG00000289447, ABT1, ZNF322, VN1R12P, H2BC12, ZNF391, AL021918.3, LINC01012, H2BC13, H2AC13, ENSG00000217862, H4C13, H2BC17, H2AC17, AL358933.1, ZSCAN16-AS1, ZKSCAN8, ZSCAN23, SCAND3, SCAND3-AS1, ENSG00000224157, TRIM26, TRIM39, HCG18, ENSG00000270604,
RPP21, ABCF1, ENSG00000290047, MRPS18B, PPP1R10, TUBB, FLOT1, ENSG00000272273, HCG20, NFKBIL1, ATP6V1G2, ATP6V1G2-DDX39B, PRRC2A, ENSG00000289375, C6orf47, CSNK2B, GPANK1, ENSG00000263020, VARS1, SLC44A4, EHMT2-AS1, ZBTB12, SKIC2, NELFE, PBX2,
BRD2, AL645941.1, HCG25, ENSG00000289975, DAXX, KIFC1, LEMD2, GRM4, BLTP3A, ZNF76, RPL10A, MAPK13, ETV7, ENSG00000224666, C6orf89, ZFAND3, ZFAND3-DT, SAYSD1, LOC105375050, NFYA, OARD1, FOXP4, FOXP4-AS1, TFEB, FRS3,
PRICKLE4, TOMM6, BYSL, MED20, ENSG00000288721, MRPS10, TRERF1, TBCC, RPL7L1, CNPY3, ENSG00000287825, PEX6, RRP36, CUL7, ZNF318, ENSG00000287055, MRPS18A, AARS2, SUPT3H, CENPQ, MMUT, DST, BEND6, LMBRD1, SMAP1,
B3GAT2, COX7A2, CDC50A, TMEM30A-DT, MYO6, PHIP, AL356776.2, SNX14, ENSG00000111850, SRSF12, MDN1, NDUFAF4, KLHL32, COQ3, PNISR, ENSG00000228506, TSTD3P, ENSG00000217120, PREP, ENSG00000286084, PRDM1, RTN4IP1, QRSL1, PDSS2, SNX3,
ENSG00000286562, AFG1L, CDK19, GTF3C6, RPF2, SLC60A2, SLC60A2-DT, REV3L, TRAF3IP2-AS1, TRAF3IP2, NT5DC1, LOC124901385, DSE, TSPYL4, SMPDL3A, TPD52L1, TRMT11, ECHDC1, MTCL3, ENSG00000255330, EPB41L2, MED23, ENPP3, RPS12, SNORD101,
BCLAF1, LOC124901408, MAP3K5, IL20RA, TNFAIP3, ENSG00000237499, HEBP2, ENSG00000215878, LOC124900217, ABRACL, VTA1, NMBR, ADGRG6, RAB32, STXBP5, PCMT1, MTHFD1L, RGS17, SCAF8, LOC115308161, TMEM242, ENSG00000271040, ZDHHC14, AL117344.2, SERAC1,
GTF2H5, TMEM181, EZR, LINC02901, MRPL18, TCP1, SLC22A3, PHF10, GET4, MAFK, ELFN1-AS1, SNX8, BRAT1, GNA12, AP5Z1, FBXL18, ACTB, ZNF12, ENSG00000290835, CCZ1B, COXFA4, AC007029.1, TMEM106B, ETV1, CRPPA,
SP8, FAM221A, AC006026.3, NPY, LOC100506236, SNX10, HOXA10, HOXA10-HOXA9, AC007285.2, ENSG00000196295, GARS1, ENSG00000237004, RP9P, BBS9, RP9, DPY19L1, ENSG00000287249, HERPUD2, HERPUD2-AS1, SEPTIN7, SEPTIN7-DT, GPR141, ENSG00000290149, EPDR1, STARD3NL,
TRGC1, AMPH, YAE1-DT, YAE1, RN7SL496P, POLR2J4, ENSG00000273432, ENSG00000290872, DDX56, PPIA, CCM2, ADCY1, LINC03211, UPP1, SEC61G, SEC61G-DT, ENSG00000218586, ENSG00000280890, PHKG1, ZNF138, ENSG00000289108, CCT6P1, LINC03006, CCT6A2P, RABGEF1P1,
LOC100996437, RABGEF1, AC027644.3, POM121, BCL7B, ABHD11, RFC2, AC211433.2, GTF2I, RCC1L, ENSG00000242073, POM121C, PMS2P3, TMEM120A, LINC03009, GSAP, ENSG00000273341, PTPN12, AC003988.1, CACNA2D1, PCLO, DMTF1, DMTF1-AS1, DPY19L2P4, AKAP9,
GATAD1, TMBIM7P, BET1, PON2, ENSG00000231170, DYNC1I1, DLX6, SDHAF3, ASNS, CCZ1P1, ENSG00000284707, TECPR1, PTCD1, CPSF4, ATP5MF, ATP5MF-PTCD1, ZSCAN25, ZNF3, COPS6, MBLAC1, AC073842.2, CASTOR3P, ZCWPW1, MEPCE, UFSP1,
TRIM56, PLOD3, ZNHIT1, CUX1, PRKRIP1, ENSG00000290830, POLR2J3-UPK3BL2, POLR2J3, FBXL13, ARMC10, PSMC2, ENSG00000235354, ORC5, ENSG00000228393, RINT1, SYPL1, CCDC71L, DUS4L, COG5, DUS4L-BCAP29, CBLL1, CBLL1-AS1, DLD, NRCAM, PNPLA8,
DNAJB9, THAP5, DOCK4, ZNF277, TES, ENSG00000279086, ENSG00000004866, ST7-OT4, ENSG00000275359, ENSG00000277583, LSM8, TMEM229A, AC006148.1, SND1, ENSG00000240790, PRRT4, IMPDH1, NRF1, AC078846.1, LOC105375501, ENSG00000290319, UBE2H, ENSG00000244036, LINC03008, TMEM209,
SSMEM1, CEP41, COPG2, AC234644.2, LINC-PINT, MKLN1, PODXL, AC015987.1, MTPN, ZC3HAV1L, ZC3HAV1, KLRG2, TBXAS1, KDM7A, KDM7A-DT, SLC37A3, DENND2A, ENSG00000285904, EPHB6, NOBOX, CNTNAP2, ZNF786, KRABD3, SSPOP, CHPF2,
RHEB, LMBR1, NOM1, UBE3C, LOC105375614, AF287957.1, FAM66B, TUSC3, PCM1, ASAH1, SH2D4A, CSGALNACT1, FHIP2B, NUDT18, HR, HRURF, BIN3, CHMP7, AC107373.2, NEFL, TRIM35, PTK2B, CCDC25, RNU6-1276P, ELP3,
EXTL3, EXTL3-AS1, LEPROTL1, ENSG00000289334, DCTN6, DCTN6-DT, GSR, UBXN8, POFUT3, TTI2, SNORD13, ZNF703, PLPBP, EIF4EBP1, ASH2L, BAG4, LSM1, PLPP5, SLC20A2, SMIM19, FNTA, SPIDR, MCM4, PRKDC, ENSG00000286878,
RB1CC1, ENSG00000288818, LYPLA1, TGS1, TMEM68, BPNT2, CA8, CHD7, TTPA, MYBL1, TRAM1, LACTB2-AS1, KCNB2, TERF1, ELOC, JPH1, GDAP1, AC103952.1, IL7, ENSG00000285744, HEY1, LINC01607, ZBTB10, AC009812.1, IMPA1,
CHMP4C, SNX16, LINC02235, RBIS, WWP1, RMDN1, NBN, DECR1, OTUD6B, OTUD6B-AS1, TRIQK, CIBAR1, CIBAR1-DT, RBM12B, RBM12B-DT, RBM12B-AS1, INTS8, CCNE2, TP53INP1, RPL30, ENSG00000288752, POLR2K, RNF19A, SLEAR, GRHL2,
GRHL2-DT, ENSG00000289048, RRM2B, ENSG00000246263, ATP6V1C1, AP003550.1, FZD6, LOC105369147, RIMS2, ENSG00000253477, ENSG00000285982, OXR1, CCN3, TAF2, AP005717.2, SNTB1, ENSG00000272502, AC016405.2, ATAD2, FBXO32, FAM91A1, TMEM65, NSMCE2, WASHC5, TRIB1,
LINC02964, LRATD2, ENSG00000253438, MYC, CASC11, ENSG00000253720, ASAP1, PTK2, TSNARE1, AC134682.1, ZFP41, ENSG00000264668, MINCR, TOP1MT, EEF1D, TIGD5, PYCR3, ENSG00000254973, SCRIB, PUF60, ENSG00000287222, PLEC, GPAA1, HGH1, HSF1,
BOP1, DGAT1, FBXL6, SLC52A2, C8orf82, RPL8, MIR6850, ZNF517, COMMD5, ZNF16, ZNF252P-AS1, ZNF252P, C8orf33, DMRT3, SMARCA2, GLIS3, ENSG00000228322, PLPP6, CDC37L1, CDC37L1-DT, UHRF2, KDM4C, SAXO1, RRAGA, KLHL9,
CDKN2A, CDKN2B-AS1, AL449423.1, IFT74, PLAA, RIGI, NDUFB6, DNAJA1, APTX, B4GALT1, B4GALT1-AS1, CHMP5, BAG1, NFX1, SUGT1P1, ANKRD18B, DCAF12, NUDT2, KIF24, DNAI1, FAM219A, RPP25L, IL11RA, RUSC2, ARHGEF39,
AL133410.1, SPAG8, MELK, PAX5, ZCCHC7, LOC105376034, TOMM5, ENSG00000256966, TRMT10B, EXOSC3, SHB, ENSG00000291061, ENSG00000229273, GLIDR, ENSG00000236816, RNA5SP283, LINC01410, AL512625.3, ENSG00000184523, AL512625.2, FXN, ENSG00000285130, APBA1, AL162412.1, PTAR1,
RPL24P8, SMC5, ENSG00000268364, TMC1, NMRK1, OSTF1, RNU6-1035P, IDNK, UBQLN1, UBQLN1-AS1, QNG1, HNRNPK, RMI1, AL353743.2, KIF27P2, NAA35, ISCA1, CDK20, ENSG00000287750, SECISBP2, GADD45G, ENSG00000285907, SYK, ENSG00000289123, IARS1,
CENPP, NOL8, BICD2, ENSG00000289031, FBP1, AOPEP, AL157936.1, AL161729.2, SLC35D2, ZNF367, AL589843.1, TSTD2, NCBP1, XPA, NANS, TBC1D2, ANKS6, ERP44, INVS, TEX10, GRIN3A, SMC2, SLC44A1, RAD23B, ENSG00000226825,
KLF4, PTPN3, ZFP37, PRPF4, CDC26, WDR31, HDHD3, PHF19, TRAF1, GSN, LHX2-AS1, RPL35, RABEPK, HSPA5, HSPA5-DT, GAPVD1, MAPKAP1, PBX3, ENSG00000229582, LMX1B, LMX1B-DT, ZBTB34, RALGPS1, LRSAM1, RPL12,
TOR2A, CDK9, MIR3960, MIR2861, ENG, DPM2, SLC25A25, NAIF1, GLE1, SPOUT1, LRRC8A, KYAT1, NUP188, DOLK, SH3GLB2, CRAT, PTPA, AL353803.4, TOR1B, FNBP1, QRFP, FAM78A, PRRT1B, RAPGEF1, GTF3C4,
DDX31, AL445645.1, GTF3C5, LOC105376306, MED22, RPL7A, SURF1, SURF2, VAV2, SNAPC4, RABL6, PHPT1, ENSG00000288873, NPDC1, AL807752.2, UAP1L1, MAN1B1, MAN1B1-DT, MRPL41, PLCXD1, AKAP17A, PNPLA4, ENSG00000285679, GEMIN8, AP1S2,
SYAP1, PHKA2, ENSG00000286724, BCLAF3, KLHL15, EIF2S3, POLA1, ENSG00000289570, BCOR, MED14, ENSG00000234636, MAGED2, APEX2, VCF2, MAGEH1, MIR4536-2, MIR4536-1, SPIN3, LAS1L, SNX12, NONO, RPS4X, HDAC8, ENSG00000285547, NEXMIF,
UPRT, ABCB7, ATRX, ATP7A, ENSG00000248503, NKAP, ENSG00000282933, LOC105373334, UTP14A, RAP2C, RAP2C-AS1, MBNL3, HS6ST2, HTATSF1, ENSG00000260081, CCNQ, RPL10, AC245140.2, UBL4A, ENSG00000232155, FUNDC2, VAMP7, RPS4Y1, AC006040.1, ZFY,
AC006157.1, KDM5D, KDM5D-DT
